Organism: Rattus norvegicus
Source: Rat Genome Database disease ontology annotations
Evidence codes: ISO sequence orthology; ISS sequence or structural similarity

Genes annotated directly (1):
- Bcs1l (BCS1 ubiquinol-cytochrome c reductase complex chaperone): ISO from CTD; ISO from OMIM; ISO from ClinVar PMID:12215968; 1 more

Disease: GRACILE syndrome
A mitochondrial disorder characterized by fetal growth restriction, aminoaciduria, cholestasis, iron overload, lactocidosis, and early death that has material basis in homozygous or compound heterozygous mutation in the BCS1L gene on chromosome 2q35.
Identifier: DOID:0111455
Synonyms: Fellman disease; Fellman syndrome; Finnish lactic acidosis with hepatic hemosiderosis; Finnish Lethal Neonatal Metabolic Syndrome; FLNMS; growth delay-aminoaciduria-cholestasis-iron overload-lactic acidosis-early death syndrome
Parent terms: is a autosomal recessive disease; is a hemosiderosis; is a cholestasis; is a syndrome; is a lactic acidosis; is a mitochondrial metabolism disease; is a Renal Aminoacidurias; is a Fetal Growth Retardation
